Compounds and their targets, DrugCentral
Organism: Zea mays

vorinostat: HD2 type histone deacetylase HDA106; Histone deacetylase 2b; Uncharacterized protein (hda106; pIC50 7.3; enzyme)
vorinostat: Histone deacetylase (hd1b; pIC50 7.55; enzyme)
